Gene list: Mitophagy
Organism: Saccharomyces cerevisiae
Source: YeastEnrichr library KEGG 2019
Set type: genes taking part in a curated pathway

Genes (41):
- ATG1 (serine/threonine protein kinase ATG1)
- ATG11 (autophagy protein ATG11)
- ATG32 (mitophagy protein ATG32)
- ATG33 (Atg33p)
- ATG8 (ubiquitin-like protein ATG8)
- BCK1 (mitogen-activated protein kinase kinase kinase BCK1)
- BRE5 (Bre5p)
- CKA1 (casein kinase 2 catalytic subunit CKA1)
- CKA2 (casein kinase 2 catalytic subunit CKA2)
- CKB1 (casein kinase 2 regulatory subunit CKB1)
- CKB2 (casein kinase 2 regulatory subunit CKB2)
- DNM1 (dynamin-related GTPase DNM1)
- FIS1 (Fis1p)
- FMC1 (Fmc1p)
- HOG1 (mitogen-activated protein kinase HOG1)
- MDM10 (Mdm10p)
- MDM12 (ERMES complex subunit MDM12)
- MDM34 (ERMES complex subunit MDM34)
- MDM38 (ribosome-binding protein MDM38)
- MIP1 (DNA-directed DNA polymerase gamma MIP1)
- MKK1 (mitogen-activated protein kinase kinase MKK1)
- MKK2 (putative mitogen-activated protein kinase kinase MKK2)
- MMM1 (ERMES complex subunit MMM1)
- MSS4 (1-phosphatidylinositol-4-phosphate 5-kinase)
- PBS2 (mitogen-activated protein kinase kinase PBS2)
- PKC1 (protein kinase C)
- PTC6 (type 2C protein phosphatase PTC6)
- SIN3 (transcriptional regulator SIN3)
- SLG1 (Slg1p)
- SLN1 (histidine kinase)
- SLT2 (mitogen-activated serine/threonine-protein kinase SLT2)
- SMD3 (mRNA splicing protein SMD3)
- SSK1 (mitogen-activated protein kinase kinase kinase SSK1)
- TOR1 (phosphatidylinositol kinase-related protein kinase TOR1)
- TOR2 (phosphatidylinositol kinase-related protein kinase TOR2)
- UBP3 (mRNA-binding ubiquitin-specific protease UBP3)
- UME6 (DNA-binding transcriptional regulator UME6)
- VPS1 (dynamin-like GTPase VPS1)
- WSC2 (Wsc2p)
- WSC3 (Wsc3p)
- YME1 (i-AAA protease YME1)
